# cranioectodermal dysplasia 4

Organism: Danio rerio
Source: Alliance of Genome Resources disease annotations
Evidence codes: IEA electronic annotation

A cranioectodermal dysplasia that has material basis in compound heterozygous mutation in the WDR19 gene on chromosome 4p14.

Associated genes (1):
- wdr19 (WD repeat domain 19): implicated via orthology, IEA based on WDR19 (Hsa)

Identifier: DOID:0080806
Synonyms: CED4
Parent terms: is a cranioectodermal dysplasia
